Organism: Homo sapiens
Source: miEAA, miRTarBase mature

microRNAs (28):
- hsa-let-7b-5p
- hsa-miR-124-3p
- hsa-miR-151a-3p
- hsa-miR-197-3p
- hsa-miR-218-5p
- hsa-miR-222-3p
- hsa-miR-324-5p
- hsa-miR-34a-5p
- hsa-miR-3622b-5p
- hsa-miR-3689d
- hsa-miR-4252
- hsa-miR-4257
- hsa-miR-4450
- hsa-miR-4701-5p
- hsa-miR-588
- hsa-miR-615-3p
- hsa-miR-6786-5p
- hsa-miR-6801-5p
- hsa-miR-6847-5p
- hsa-miR-6851-5p
- hsa-miR-6857-5p
- hsa-miR-6880-5p
- hsa-miR-7-5p
- hsa-miR-744-5p
- hsa-miR-7847-3p
- hsa-miR-92a-3p
- hsa-miR-92b-3p
- hsa-miR-93-3p

microRNA set: TCOF1
